Organism: Mus musculus
Source: Gene Ontology annotations
Aspect: molecular function
Evidence codes: IBA biological aspect of ancestor; IDA direct assay; IEA electronic annotation; ISO sequence orthology

Genes annotated directly (2):
- Cpox: enables, IDA PMID:7607249; IDA PMID:8407975; IDA (part of heme A biosynthetic process; occurs in mitochondrial intermembrane space) PMID:8407975; IDA (part of heme B biosynthetic process; occurs in mitochondrial intermembrane space) PMID:8407975; 3 more
- Rsad1 (radical S-adenosyl methionine domain containing 1): enables, IEA

GO term: coproporphyrinogen oxidase activity
Catalysis of the reaction: coproporphyrinogen III + 2 H+ + O2 = 2 CO2 + 2 H2O + protoporphyrinogen IX.
Identifier: GO:0004109
Synonyms: coprogen oxidase activity; coproporphyrinogen-III oxidase activity; coproporphyrinogenase activity
Parent terms: is a oxidoreductase activity, acting on the CH-CH group of donors, oxygen as acceptor
